PFOCR Pathway Figure Associations 2024
Organism: Homo sapiens
Source: Harmonizome
Sets of genes/proteins extracted from pathway figures in research publications using optical character recognition, updated for 2024

PMC321741__F1: IRF3, TLR3, TLR4
  Signaling pathways for TLR-3 and TLR-4 (Pathway Figure Optical Character Recognition, )
PMC2840217__F8: AR, PAM, PSCA
  Alteration in Ubiquitin-Proteasome System (UPS) in response to MG132 (A), methylmercury (MeHg, B), and cadmium (Cd, C) in MEF cells (Pathway Figure Optical Character Recognition, )
PMC3146054__F2: INSR, MTTP, PDK1, PDK2
  Regulation of microsomal triglyceride transfer protein (Pathway Figure Optical Character Recognition, )
PMC2815188__F2: CXCR4, DOK1, LYN
  This presentation will focus on molecular mechanisms underlying transduction of BCR signals that enforce the antigen unresponsiveness of anergic B cells (Pathway Figure Optical Character Recognition, )
PMC3110863__F4: BDNF, GAB1, GRB2, MECP2
  Regulation of MeCP2 expression by Bdnf (Pathway Figure Optical Character Recognition, )
PMC3077082__F6: MYD88, STAT3, TLR2, TLR4
  Microbial manipulation of receptor crosstalk in innate immunity (Pathway Figure Optical Character Recognition, )
PMC2810075__F6: CTNNB1, CXCR1, FADD, FAS, PTEN
  CXCR1 blockade selectively targets human breast cancer stem cells in vitro and in xenografts (Pathway Figure Optical Character Recognition, )
PMC2731675__F3: BCR, CD40, GC, IL1A, PC
  FOLLICULAR HELPER T CELLS: LINEAGE AND LOCATION (Pathway Figure Optical Character Recognition, )
PMC3196377__F6: ATM, MDM2, RGS6
  Regulator of G Protein Signaling 6 (RGS6) Mediates Doxorubicin-induced ATM and p53 Activation by a Reactive Oxygen Species (ROS)-dependent Mechanism (Pathway Figure Optical Character Recognition, )
PMC3224437__F4: FADS1, FADS2, FAS, PC, SCD
  Fatty acid biosynthesis model and pathway distance calculation method (Pathway Figure Optical Character Recognition, )
PMC2906469__F4: APC, EGFR, MTOR
  Targeting GSK3B pathway may be highly beneficial for curing oral cancer (Pathway Figure Optical Character Recognition, )
PMC10779699__F2: GSDMD, IL18BP, NLRP3, PTX3, TNF
  Proposed model for the pathogenic role of the NLRP3 inflammasome signaling pathway in RA and its clinical implications as the therapeutic potential (Pathway Figure Optical Character Recognition, )
PMC10789540__F5: IFITM3, IRAK1, TRAF6
  IFITM3-mediated activation of TRAF6/MAPK/AP-1 pathways induces acquired TKI resistance in clear cell renal cell carcinoma (Pathway Figure Optical Character Recognition, )
PMC11079205__F2: IGF1, PYY, TH, VIT
  The GM and gut hormones on bone metabolism (Pathway Figure Optical Character Recognition, )
PMC10971338__F1: CD38, NAMPT, NAPRT, NRK, QPRT
  General schemes of the NAD+ metabolic pathway (Pathway Figure Optical Character Recognition, )
PMC10313451__F6: ATR, BRCA1, CDK4, ERG
  Imipramine mechanism of action in breast cancers (Pathway Figure Optical Character Recognition, )
PMC2634812__F3: CPA3, GATA2, GATA3, MITF, THY1
  Stepwise respecification of ETP and DN2 cells by GATA-3 overexpression (Pathway Figure Optical Character Recognition, )
PMC10815231__F5: MTOR, PFKM, TEC
  Graphical summary of the mechanisms of action of microRNAs and lncRNAs in renal fibrosis (Pathway Figure Optical Character Recognition, )
PMC10880550__F1: KCNQ2, TRPC4, TRPC5
  Effect of acetylcholine released from cholinergic neuron on heart, visceral smooth muscles and the brain (Pathway Figure Optical Character Recognition, )
PMC1995599__F2: BAD, PTH, RUNX2, SMURF1
  MOLECULAR AND CELLULAR MECHANISMS OF THE ANABOLIC EFFECT OF INTERMITTENT PTH (Pathway Figure Optical Character Recognition, )
PMC2916219__F5: MYC, NIN, NUP85
  A model for regulation pathways responsible for RN and AM symbioses (Pathway Figure Optical Character Recognition, )
PMC2194080__F1: CD4, EPCAM, MYD88
  Proposed mechanism of CD4+ T cell priming after Leishmania major infection (Pathway Figure Optical Character Recognition, )
PMC1197416__F6: CDC42, SIM1, SIM2
  Several signaling pathways converge to drive actin polarization (Pathway Figure Optical Character Recognition, )
PMC2934775__F8: CIT, MAL, PTS, TK2
  Fluxmap of the glycolysis, penthose phosphate pathway, and citric acid cycle for the experiment where carbon-limiting medium is changed to nitrogen-limiting medium at time zero (Pathway Figure Optical Character Recognition, )
PMC10378139__F2: ACSL3, MT-CO2, EGF, EREG
  Ferroptosis in Cancer Progression (Pathway Figure Optical Character Recognition, )
PMC11016256__F2: ITGA6, PDK1, PDK2, PTEN, SMAD2
  Advances in the Study of Non-Coding RNA in the Signaling Pathway of Pulmonary Fibrosis (Pathway Figure Optical Character Recognition, )
PMC11121563__F3: MTOR, PTEN
  Non-Coding RNA as Biomarkers and Their Role in the Pathogenesis of Gastric Cancer—A Narrative Review (Pathway Figure Optical Character Recognition, )
PMC10705282__F4: FTO, JAK2, STAT3
  In PTC, glycolysis is crucial for tumor growth (Pathway Figure Optical Character Recognition, )
PMC11044490__F6: BIN2, EBF1, EBF2, NPR1, TF
  DEGs in plant hormone signal transduction pathway (Pathway Figure Optical Character Recognition, )
PMC1783813__F3: CD14, HMGB1, TLR4, TNF
  Physiology and immunology of the cholinergic antiinflammatory pathway (Pathway Figure Optical Character Recognition, )
